# familial bicuspid aortic valve

Organism: Homo sapiens
Source: GenCC gene-disease validity submissions

Genes (5):
- NOTCH1 (notch receptor 1): supportive (autosomal dominant, Orphanet) PMID:16025100
- NKX2-5 (NK2 homeobox 5): supportive (autosomal dominant, Orphanet) PMID:25438918
- GATA5 (GATA binding protein 5): supportive (autosomal dominant, Orphanet) PMID:24638895
- SMAD6 (SMAD family member 6): supportive (autosomal dominant, Orphanet) PMID:22275001
- ROBO4 (roundabout guidance receptor 4): supportive (autosomal dominant, Orphanet) PMID:30455415

Identifier: MONDO:0007194
